# regulation of meristem structural organization

Organism: Arabidopsis thaliana
Source: Gene Ontology annotations
Aspect: biological process
Evidence codes: IDA direct assay; IEA electronic annotation; IGI genetic interaction; IMP mutant phenotype

Any process that modulates the frequency, rate or extent of meristem organization.

Genes annotated directly (21):
- AGO10 (Stabilizer of iron transporter SufD / Polynucleotidyl transferase): involved in, IMP PMID:26390296
- BAM1: acts upstream of or within, IGI with CLV1, BAM2 PMID:18780746 | involved in, IEA
- BAM2: acts upstream of or within, IGI with CLV1, BAM1 PMID:18780746 | involved in, IEA
- BARD1 (breast cancer associated RING 1): acts upstream of or within, IMP PMID:18591352
- CDKB2;1 (cyclin-dependent kinase B2;1): acts upstream of or within, IMP PMID:18223038
- CDKB2;2 (cyclin-dependent kinase B2;2): acts upstream of or within, IMP PMID:18223038
- CLV1 (Leucine-rich receptor-like protein kinase family protein): acts upstream of or within, IMP PMID:9160749
- CLV3 (CLAVATA3): acts upstream of or within, IDA PMID:16902141
- CYP711A1 (cytochrome P450, family 711, subfamily A, polypeptide 1): acts upstream of or within, IMP PMID:11874909
- DEK1 (calpain-type cysteine protease family): involved in, IMP PMID:16167900
- ERA1 (Prenyltransferase family protein): acts upstream of or within, IMP PMID:9636070
- FAS1 (chromatin assembly factor-1 (FASCIATA1) (FAS1)): acts upstream of or within, IMP PMID:11163246
- G2484-1 (G2484-1 protein): involved in, IMP PMID:37676567
- KAPP (kinase associated protein phosphatase): acts upstream of or within, IMP PMID:9701578
- MAX2 (RNI-like superfamily protein): acts upstream of or within, IMP PMID:11874909
- MNP (GATA type zinc finger transcription factor family protein): involved in, IMP PMID:26390296
- SHD (Chaperone protein htpG family protein): acts upstream of or within, IMP PMID:11867518
- STM (KNOX/ELK homeobox transcription factor): acts upstream of or within, IMP PMID:12070094
- TRN2 (Tetraspanin family protein): involved in, IMP PMID:17351828
- TSK (tetratricopeptide repeat (TPR)-containing protein): acts upstream of or within, IMP PMID:14966212
- TSO1 (Tesmin/TSO1-like CXC domain-containing protein): acts upstream of or within, IMP PMID:10769244

Identifier: GO:0009934
Synonyms: regulation of meristem organisation
Parent terms: is a regulation of developmental process
Regulates: regulates meristem structural organization
